Curated Gene Ontology annotations of one organism
Evidence codes: EXP inferred from experiment; IDA direct assay; ISS sequence or structural similarity; TAS traceable author statement

RNA metabolic process (biological process, GO:0016070)
- P29990 (Genome polyprotein): involved in, TAS

biological process involved in symbiotic interaction (biological process, GO:0044403)
- P29990: involved in, TAS

protein maturation (biological process, GO:0051604)
- P29990: involved in, TAS

symbiont-mediated activation of host autophagy (biological process, GO:0039520)
- P29990: involved in, ISS

symbiont-mediated perturbation of host process (biological process, GO:0044003)
- P29990: involved in, TAS

symbiont-mediated suppression of host interferon-mediated signaling pathway (biological process, GO:0140886)
- P29990: involved in, IDA PMID:23555265

symbiont-mediated suppression of host transcription (biological process, GO:0039653)
- P29990: involved in, IDA in interaction with taxon 9606 PMID:30550790

viral RNA genome replication (biological process, GO:0039694)
- P29990: involved in, TAS

extracellular exosome (cellular component, GO:0070062)
- P29990: located in, TAS

extracellular region (cellular component, GO:0005576)
- P29990: located in, ISS; located in, TAS

host cell cytoplasm (cellular component, GO:0030430)
- P29990: is active in, IDA PMID:23555265; located in, EXP PMID:37821951; located in, EXP PMID:19889084

host cell endoplasmic reticulum membrane (cellular component, GO:0044167)
- P29990: located in, EXP PMID:30550790; located in, ISS

host cell mitochondrion (cellular component, GO:0033650)
- P29990: located in, ISS

host cell nucleus (cellular component, GO:0042025)
- P29990: located in, EXP PMID:30550790; located in, ISS; located in, EXP PMID:16699025

plasma membrane (cellular component, GO:0005886)
- P29990: located in, TAS

viral capsid (cellular component, GO:0019028)
- P29990: located in, TAS

virion membrane (cellular component, GO:0055036)
- P29990: located in, ISS; located in, TAS

RNA-directed RNA polymerase activity (molecular function, GO:0003968)
- P29990: enables, TAS

exogenous protein binding (molecular function, GO:0140272)
- P29990: enables, IDA (has input UniProtKB:Q6P1J9) PMID:30550790; enables, IDA (has input UniProtKB:Q8N7H5) PMID:30550790; enables, IDA (has input UniProtKB:Q6PD62) PMID:30550790

helicase activity (molecular function, GO:0004386)
- P29990: enables, TAS

mRNA 5'-cap (guanine-N7-)-methyltransferase activity (molecular function, GO:0004482)
- P29990: enables, TAS

mRNA guanylyltransferase activity (molecular function, GO:0004484)
- P29990: enables, TAS

methyltransferase cap1 activity (molecular function, GO:0004483)
- P29990: enables, TAS

polynucleotide 5'-phosphatase activity (molecular function, GO:0004651)
- P29990: enables, TAS

protein-macromolecule adaptor activity (molecular function, GO:0030674)
- P29990: enables, IDA (part of symbiont-mediated suppression of host interferon-mediated signaling pathway; occurs in host cell cytoplasm; has input UniProtKB:P52630; has input UniProtKB:Q5T4S7) PMID:23555265

serine-type endopeptidase activity (molecular function, GO:0004252)
- P29990: enables, TAS

Organism: Dengue virus 2 Thailand/16681/84
